Gene set: hsa-miR-4473
Species: Homo sapiens
Database: Harmonizome dataset TargetScan Predicted Conserved microRNA Targets
Link: http://www.targetscan.org/cgi-bin/targetscan/vert_70/targetscan.cgi?mirg=hsa-miR-4473
Set type: microRNA
Association: target gene-microRNA associations predicted using conserved miRNA seed sequences
Measurement: association by computational motif search

Genes (287):
RALGPS2, OLFM3, KIF23, ARF6, LUZP2, QSER1, MAML2, CAPRIN2, LCOR, MBD2, SPOP, NIPSNAP2, GHITM, TMEM74, EDNRA, PRR32, KCNJ2, ZBTB26, CHMP4C, PRX, SLCO3A1, TNRC6B, RAP1A, AVIL, MCL1,
LRP2BP, INSIG2, ARMC8, DNAJB7, NUP58, DGKB, AK1, KBTBD8, FAM222A, SEPTIN2, SOCS3, FBN1, EFEMP1, EIF4G3, FAM13B, NFYA, PKN2, TAOK1, GDE1, ZNF654, LMO3, ARID4B, GXYLT1, LRATD2, POU4F1,
FAM234B, GAS2, PPP3CA, ARL5B, ACOT13, FNBP1L, SAMTOR, CCSER2, DAPP1, MTMR12, LRRTM4, CSGALNACT2, RARB, TNRC6A, IL6ST, UBAP1, PRC1, WASL, PICALM, PLLP, ASCC1, CNOT2, SSX2IP, ESRRB, CD83,
RAVER2, PTBP2, ZBTB20, PARM1, CAMSAP1, NCALD, ATXN7, SPARC, PDIK1L, IGSF3, NEK1, MYCBP, IPO7, OSBPL8, MRTFB, BAGE3, BAGE2, IL2RA, LY75, TRERF1, SESN3, NDUFA6, RAB5A, NANOS1, ZIC5,
CDK2AP2, SEMA3C, HCN1, ZFR, PAN3, THRB, IL13, DSEL, CCDC6, C1orf21, PRDX6, ZMYM2, MED13, ZFP36L2, UBL3, PIK3R5, PSAP, HLF, BCLAF3, KLF4, SLAIN1, CDK19, IPPK, CRLS1, TSHR,
ADAMTSL3, ITPR3, PLPBP, SLMAP, BAGE4, BAGE5, ASH1L, GAREM1, MSRB3, USP46, AKAP11, FNBP1, SMC1A, FERMT2, PCDH10, ZDHHC15, WNK1, GPR137C, TMOD1, FIGN, CLIP1, RAB4A, ACSL1, MON2, CCDC88A,
PLPP3, TTYH1, VPS13D, HIVEP2, HCN4, ULK2, PCNX1, SPEN, KMT2C, ZZZ3, SIRPA, SMARCD1, SPART, NIPA2, DDX6, SOX11, GNAZ, MEF2C, TOM1L2, ERBB4, IRF1, NEUROG3, DSTYK, WNT2B, VSIG4,
TMEM250, EDA, GJC1, USP8, RNF38, IGF1, DLG2, RND2, ARFIP2, CRACD, CCNY, MBNL2, MB21D2, WNT5A, TOB2, PAQR3, NPAT, TMCC1, SPHK2, SLC35F6, ZDHHC3, RTKN2, APPL1, SP1, AFF3,
GPBP1, WIPF2, SLC44A1, VANGL2, BRWD1, POU6F1, ELF4, RXRA, CPD, GSK3B, HOOK3, ZCCHC24, ARHGEF3, RFX7, MAPRE1, RTKN, RASAL1, TRIB1, KSR1, TENM3, TNKS, UBN2, ZNF148, NDRG2, MAPK1,
ESR1, PRKAB1, BAHD1, MYO10, STX7, SBF2, AKT3, ZFP91, AGPAT3, FAM13A, WNT7B, PHF14, LARP4B, MXI1, ARHGEF26, SPRED1, CCND3, DCP1A, EXOC5, NHLRC2, DGKE, MBNL3, MAP4K4, KLF3, LMLN,
MAT2A, ESYT1, LPP, MAF, ATXN1, NFIA, CDK6, MMP24, ZMAT3, IKZF2, ZNF704, MOB3B, PTGR3, ZNF518A, LPIN2, ANKRD52, PDE4D, SHANK2, DCUN1D5, PRKCE, ENAH, RNF41, ITGB8, CNOT6L, ATP2B2,
DELE1, FAM110B, CAPRIN1, TANC2, GRHL2, DOCK3, CNR1, TMEM242, SMU1, MDM4, DLG3, NACC2
